regulation of neurotransmitter secretion
Homo sapiens, Harmonizome dataset GO Biological Process Annotations 2025

Any process that modulates the frequency, rate or extent of the regulated release of a neurotransmitter from a cell. (Gene Ontology, GO_0046928)

Link: http://amigo.geneontology.org/amigo/term/GO:0046928
Set type: biological process
Association: gene-biological process associations from curated gene annotations
Measurement: association by literature curation

Genes (42):
MCTP1, CAMK2A, CHRNB4, RIMS2, FER1L5, OTOF, SYN1, HCRT, CASK, RAB5A, PREPL, SLC38A2, SYT1, BGLAP, SYT13, CHRNA3, RIMS3, GPER1, TSPOAP1, RIMS1, SYT8, SYT12, MCTP2, SEPTIN5, PNKD,
LRRK2, STX1B, VPS18, SYT5, MYOF, DTNBP1, SNCAIP, SYT2, MEF2C, SLC30A1, GPR158, BAIAP3, KCNMB4, RIMS4, FMR1, MICU3, DYSF
